EXTL1 (Homo sapiens): relations recorded in curated interaction databases

EXTL1 interacts with CLDN9 (IntAct/BioGRID) [PMID 32296183]; ERGIC3 (IntAct/BioGRID) [PMID 32296183]; FNDC9 (IntAct/BioGRID) [PMID 32296183]; GRB2 (IntAct) [PMID 17474147]; SDR16C5 (IntAct/BioGRID) [PMID 21988832]; TMEM14B (IntAct/BioGRID) [PMID 32296183]; TMEM237 (IntAct/BioGRID) [PMID 32296183].